newborn respiratory distress syndrome
Homo sapiens, Alliance of Genome Resources disease annotations

A respiratory failure that is characterized by deficiency of the surfactant coating the inner surface of the lungs, by failure of the lungs to expand and contract properly during breathing with resulting collapse, and by the accumulation of a protein-containing film lining the alveoli and their ducts.

Identifier: DOID:12716
Synonyms: NEONATAL RESPIRATORY DISTRESS; Neonatal Respiratory Distress Syndrome; pulmonary hypoperfusion syndrome of newborn; respiratory distress syndrome of newborn
Parent terms: is a respiratory failure; is a lung disease; is a Premature Infant Diseases
Child terms with annotated genes: autosomal recessive distal hereditary motor neuronopathy 1 (1); Hyaline Membrane Disease (1)
Evidence codes: IAGP association of genotype and phenotype; IDA direct assay; IEA electronic annotation; IEP expression pattern

Associated genes (21):
- ABCA3 (ATP binding cassette subfamily A member 3): implicated, IAGP PMID:26522252; IAGP PMID:22068586
- ADCY9 (adenylate cyclase 9): implicated, IAGP PMID:22445700
- CAT (catalase): implicated, IAGP PMID:22574884
- EPAS1 (endothelial PAS domain protein 1): implicated via orthology, IEA based on Epas1 (Mmu)
- ERF (ETS2 repressor factor): implicated, IAGP
- HMOX1 (heme oxygenase 1): marker, IEP PMID:18301921
- ICAM1 (intercellular adhesion molecule 1): marker via orthology, IEA based on Icam1 (Rno)
- LPCAT1 (lysophosphatidylcholine acyltransferase 1): implicated, IAGP PMID:31964590
- MBL2 (mannose binding lectin 2): marker, IEP PMID:25879044
- NDST1 (N-deacetylase and N-sulfotransferase 1): implicated via orthology, IEA based on Ndst1 (Mmu)
- NKX2-1 (NK2 homeobox 1): implicated, IAGP PMID:18788921; IAGP PMID:23379327; IAGP PMID:23911641; 2 more
- NPSR1 (neuropeptide S receptor 1): implicated, IAGP PMID:16938805
- SCNN1A (sodium channel epithelial 1 subunit alpha): implicated, IAGP PMID:26611714
- SCNN1B (sodium channel epithelial 1 subunit beta): marker, IEP PMID:19719801
- SFTPA1 (surfactant protein A1): implicated, IAGP PMID:11063734 | marker via orthology, IEA based on Sftpa1 (Rno)
- SFTPA2 (surfactant protein A2): implicated, IAGP PMID:9475280 | marker via orthology, IEA based on Sftpa1 (Rno)
- SFTPB (surfactant protein B): implicated, IAGP PMID:12424586; IAGP PMID:11063734; IDA PMID:12490037; 1 more | marker via orthology, IEA based on Sftpb (Rno) | marker, IEP PMID:18353230
- SFTPC (surfactant protein C): marker, IEP PMID:7537464 | marker via orthology, IEA based on Sftpc (Rno) | implicated, IDA PMID:9655740
- SFTPD (surfactant protein D): marker via orthology, IEA based on Sftpd (Rno) | implicated, IAGP PMID:17524024
- SOD1 (superoxide dismutase 1): implicated, IAGP PMID:22574884
- VEGFA (vascular endothelial growth factor A): implicated via orthology, IEA based on Vegfa (Mmu)

Shown not to apply (1):
- LPCAT1 : not implicated, IAGP PMID:31964590

Further genes annotated to more specific terms (2):
- COL2A1 (collagen type II alpha 1 chain)
- IGHMBP2 (immunoglobulin mu DNA binding protein 2)
